Disease: Ataxia, Spinocerebellar
Species: Homo sapiens
Database: DisGeNET, all sources
UMLS: C0087012
Class: Disease or Syndrome

Score 0.3 or more (34):
- ATXN1 (ataxin 1)
- CACNA1A (calcium voltage-gated channel subunit alpha1 A)
- ATXN2 (ataxin 2)
- ATXN7 (ataxin 7)
- PRKCG (protein kinase C gamma)
- STUB1 (STIP1 homology and U-box containing protein 1)
- PPP2R2B (protein phosphatase 2 regulatory subunit Bbeta)
- SPTBN2 (spectrin beta, non-erythrocytic 2)
- AFG3L2 (AFG3 like matrix AAA peptidase subunit 2)
- TTBK2 (tau tubulin kinase 2)
- GRM1 (glutamate metabotropic receptor 1)
- CACNA1G (calcium voltage-gated channel subunit alpha1 G)
- WWOX (WW domain containing oxidoreductase)
- TGM6 (transglutaminase 6)
- TDP2 (tyrosyl-DNA phosphodiesterase 2)
- ANO10 (anoctamin 10)
- SYT14 (synaptotagmin 14)
- ATXN1L (ataxin 1 like)
- CCDC88C (coiled-coil and HOOK domain protein 88C)
- FOXC1 (forkhead box C1)
- GFI1 (growth factor independent 1 transcriptional repressor)
- GRID2 (glutamate ionotropic receptor delta type subunit 2)
- MME (membrane metalloendopeptidase)
- TRPC3 (transient receptor potential cation channel subfamily C member 3)
- RUBCN (rubicon autophagy regulator)
- NOP56 (NOP56 ribonucleoprotein)
- CIC (capicua transcriptional repressor)
- CWF19L1 (CWF19 like cell cycle control factor 1)
- SNX14 (sorting nexin 14)
- SCYL1 (SCY1 like pseudokinase 1)
- ELOVL5 (ELOVL fatty acid elongase 5)
- UBA5 (ubiquitin like modifier activating enzyme 5)
- RBM17 (RNA binding motif protein 17)
- VWA3B (von Willebrand factor A domain containing 3B)

Score 0.1 to 0.3 (11):
POLG FXN ITPR1 LY6E ATXN3 PEX6 TBP PNPLA6 TDP1 TWNK SLC52A2

Score below 0.1, mostly text-mined (109):
ATN1 ATXN8OS ATXN10 CASP3 KCND3 TPO FGF14 FMR1 HTT SPG7 PLEKHG4 APTX CANT1 KCNC3 PDYN C9orf72 AR CAPN1 PRNP TTPA COQ8A JPH3 CNTN4 ALAS2 ABCD1
APOE APP ATP2B3 KIF1A CAT CREBBP CRH EIF4E ELF2 EPHB2 ETV1 F13A1 FGF3 FGF8 FGF9 FGF10 AFF2 GFAP GJB1 GLO1 GUCA1A H2AX HLA-A IGFALS KCNA1
LIG4 MT-ATP6 NEFL PRKN PLA2G1B PLA2G2A PRKACG MAPK1 PSMC6 OPN1LW RPE65 RPS4X SCN8A SNCA SOD1 ST8 ELOVL4 TCF4 TGFB1 TH TK2 TOP1 TRIO UCHL3 FGF23
AAAS PLA2G6 CDKL1 ERDA1 PUM1 PRPF8 OGA NFAT5 RAI1 TREH PNKP SETX MTCL1 CDK20 AIPL1 FGF20 FGF21 COQ2 COQ4 TTC19 VPS13D PAG1 PCBP4 LRRK2 BEAN1
NEAT1 SUMF1 TMEM240 NUP43 MIR144 MIR29A AAA1 FMR1-IT1 H3P30
